Cell type: Liver progenitor cell, Liver
Species: Homo sapiens
Database: ScType database
Tissue: Liver

Expressed markers (2):
KRT19, KRT7
